# GW612286X

Organism: Homo sapiens
Source: Probes & Drugs

Targets (12):
- BRD4 (bromodomain containing 4): biochemical pActivity 5.34
- CSNK2A1 (casein kinase 2 alpha 1): inhibitor; biochemical pActivity 5.73
- CSNK2A2 (casein kinase 2 alpha 2): inhibitor; biochemical pActivity 5.86
- CSNK2A3 (casein kinase 2 alpha 3): inhibitor; biochemical pActivity 5.73
- EPHA1 (EPH receptor A1): inhibitor; biochemical pActivity 6.04
- IRAK3 (interleukin 1 receptor associated kinase 3): inhibitor; biochemical pActivity 6.91
- KDR (kinase insert domain receptor): biochemical pActivity 8.2
- NTRK1 (neurotrophic receptor tyrosine kinase 1): inhibitor; biochemical pActivity 5.69
- PIP4K2C (phosphatidylinositol-5-phosphate 4-kinase type 2 gamma): inhibitor; biochemical pActivity 5.72
- RIPK2 (receptor interacting serine/threonine kinase 2): inhibitor; biochemical pActivity 7.33
- STK10 (serine/threonine kinase 10): inhibitor; biochemical pActivity 5.84
- TGFBR2 (transforming growth factor beta receptor 2): inhibitor; biochemical pActivity 5.96
